# Mouth Diseases

Organism: Homo sapiens
Source: Comparative Toxicogenomics Database

Marker or mechanism genes (12):
- BRCA1 (BRCA1 DNA repair associated): PMID 17682004
- CHAF1A (chromatin assembly factor 1 subunit A): PMID 17682004
- CHAF1B (chromatin assembly factor 1 subunit B): PMID 17682004
- CYP26B1 (cytochrome P450 family 26 subfamily B member 1): PMID 17682004
- DDIT4 (DNA damage inducible transcript 4): PMID 17682004
- DNAJA1 (DnaJ heat shock protein family (Hsp40) member A1): PMID 17682004
- FANCG (FA complementation group G): PMID 17682004
- GDF15 (growth differentiation factor 15): PMID 17682004
- GSS (glutathione synthetase): PMID 17682004
- HSPA14 (heat shock protein family A (Hsp70) member 14): PMID 17682004
- PTGS2 (prostaglandin-endoperoxide synthase 2): PMID 17682004
- S100A12 (S100 calcium binding protein A12): PMID 17682004

Identifier: MESH:D009059
